LRRTM1 (Homo sapiens): relations recorded in MSigDB transcription factor motif sets

LRRTM1 has its expression controlled by ATP12A; CEBPA; E4F1; FOXD3; FOXO4; GCM1; HIF1A; HOXA4; IL10; LEF1; LHX3; MAZ; MECOM; MEF2A; NF1; NKX2-1; PAX2; PRRX2; PTF1A; REPIN1; TGIF1; VSX1; ZIC2.